Organism: Homo sapiens
Source: Enrichr library HuBMAP ASCTplusB augmented 2022
Set type: marker genes of a cell type
Resource: https://hubmapconsortium.github.io/ccf-asct-reporter/

Genes (100):
ANKRD18A STAR TREM1 HCK ADGRG3 ACRBP FCN1 RNASE2 S100A9 LRG1 FRMD3 CLEC5A CEACAM6 RNASE3 PROK2 ELANE LPO KBTBD11 SERPINB10 S100P HP PADI2 PRG2 SUCNR1 BPI
VSTM1 FCGR1BP OSCAR NKG7 RETN FUT7 P2RY2 FYB1 OTULINL PRRT4 CFD ADGRE1 PRTN3 CLEC12B MCEMP1 CTB-133G6.1 FCGR1A TSPOAP1 CTSG RP11-392E22.9 CEBPA RBMS1P1 CCNA1 SERPINA1 CD93
TRPM2 ITGAM DYSF TRGC1 PLPPR3 SIRPB2 HAL AC004381.8 OSM AZU1 COL23A1 MS4A3 M1AP LGALS12 TLR2 LYZ GPR27 CLC SLC22A4 MROH6 CEACAM4 TESC HRH2 CLEC1B MPO
CEBPE SLC22A15 SLCO4C1 SIGLEC5 SLPI STAB1 PIWIL4 S100A8 APOBR MNDA F13A1 GFI1 CST7 CSTA TRGC2 ACSM1 SIGLEC22P C3AR1 NFAM1 KCNK5 PLB1 RAB44 FRAT1 CLEC12A EPX

Gene set: promyelocyte - Bone Marrow
